Organism: Schizosaccharomyces pombe
Source: PomBase single-locus phenotype annotations (part 1 of 2)

Genes whose perturbation gives this phenotype (714):
- aal1: aal1+ (wild_type, Overexpression, Other) PMID:39358553
- aat1: aat1delta (deletion, cell growth assay) PMID:34250083
- abc3: abc3delta (deletion, competitive growth assay) PMID:35820914
- aca1: aca1delta (deletion, cell growth assay) PMID:34250083; aca1delta (deletion, cell growth assay) PMID:24463365
- ada2: ada2delta (deletion, competitive growth assay) PMID:35820914
- adg1: adg1delta (deletion, cell growth assay) PMID:34250083
- adh1: adh1+ (wild_type, Overexpression, cell growth assay) PMID:20536828
- adh8: adh8delta (deletion, cell growth assay) PMID:34250083
- adn2: adn2delta (deletion, competitive growth assay) PMID:35820914
- agn2: agn2delta (deletion, competitive growth assay) PMID:35820914
- aim21: aim21delta (deletion, competitive growth assay) PMID:35820914
- akr7 (pyridoxal reductase): akr7delta (deletion, competitive growth assay) PMID:35820914
- ale1: ale1delta (deletion, cell growth assay) PMID:34250083
- alg6 (glucosyltransferase Alg6): alg6delta (deletion, competitive growth assay) PMID:35820914
- alg8: alg8delta (deletion, competitive growth assay) PMID:35820914
- alr1: alr1delta (deletion, competitive growth assay) PMID:35820914
- amf1: amf1delta (deletion, competitive growth assay) PMID:35820914
- amk2: amk2delta (deletion, cell growth assay) PMID:28281664
- amt1: amt1delta (deletion, competitive growth assay) PMID:35820914
- apc14: apc14delta (deletion, cell growth assay) PMID:34250083
- apm4: apm4delta (deletion, competitive growth assay) PMID:35820914
- aps2: aps2delta (deletion, cell growth assay) PMID:34250083
- arg12: arg12delta (deletion, competitive growth assay) PMID:35820914
- arg3 (ornithine carbamoyltransferase Arg3): arg3delta (deletion, competitive growth assay) PMID:35820914
- arg41: arg41delta (deletion, competitive growth assay) PMID:35820914
- arp6: arp6delta (deletion, cell growth assay) PMID:34250083
- asl1: asl1delta (deletion, cell growth assay) PMID:34250083
- asp1: asp1delta (deletion, cell growth assay) PMID:34250083
- atd1: atd1delta (deletion, competitive growth assay) PMID:35820914
- atg20: atg20delta (deletion, cell growth assay) PMID:24463365
- atp14: atp14delta (deletion, competitive growth assay) PMID:35820914
- bag102: bag102delta (deletion, cell growth assay) PMID:34250083
- bch1: bch1delta (deletion, cell growth assay) PMID:34250083
- bdf2: bdf2delta (deletion, cell growth assay) PMID:34250083
- bfr1: bfr1delta (deletion, cell growth assay) PMID:34250083
- bit2: bit2delta (deletion, cell growth assay) PMID:34250083
- bmt5: bmt5delta (deletion, competitive growth assay) PMID:35820914
- btb1: btb1delta (deletion, competitive growth assay) PMID:35820914
- btb2: btb2delta (deletion, cell growth assay) PMID:34250083
- btf3: btf3delta (deletion, competitive growth assay) PMID:35820914
- bun62: bun62delta (deletion, cell growth assay) PMID:34250083
- car1: car1delta (deletion, competitive growth assay) PMID:35820914
- car2: car2delta (deletion, cell growth assay) PMID:24463365
- cat1: cat1delta (deletion, competitive growth assay) PMID:35820914
- cbh1: cbh1delta (deletion, cell growth assay) PMID:34250083
- cbp1: cbp1delta (deletion, competitive growth assay) PMID:35820914
- cch1: cch1delta (deletion, cell growth assay) PMID:34250083
- cda1: cda1delta (deletion, competitive growth assay) PMID:35820914
- cdd1: cdd1delta (deletion, competitive growth assay) PMID:35820914
- cdk11: cdk11delta (deletion, cell growth assay) PMID:34250083
- cfh1: cfh1delta (deletion, cell growth assay) PMID:34250083; cfh1delta (deletion, competitive growth assay) PMID:35820914
- cfr1: cfr1delta (deletion, cell growth assay) PMID:34250083
- chs2 (chitin synthase-like protein 2): chs2delta (deletion, cell growth assay) PMID:34250083
- chz1: chz1delta (deletion, cell growth assay) PMID:34250083
- cip2: cip2delta (deletion, competitive growth assay) PMID:35820914
- cka1: cka1+ (wild_type, Overexpression, cell growth assay) PMID:20536828
- ckb2: ckb2delta (deletion, competitive growth assay) PMID:35820914
- clg1: clg1delta (deletion, competitive growth assay) PMID:35820914; clg1delta (deletion, cell growth assay) PMID:23874875
- coq12: coq12delta (deletion, competitive growth assay) PMID:35820914
- cox8: cox8delta (deletion, cell growth assay) PMID:34250083
- cps1: cps1delta (deletion, competitive growth assay) PMID:35820914
- cps3: cps3delta (deletion, cell growth assay) PMID:34250083
- cqd1: cqd1delta (deletion, cell growth assay) PMID:34250083
- csk1: csk1delta (deletion, competitive growth assay) PMID:35820914
- csr102 (sec14 cytosolic factor family phosphatidylinositol transporter): csr102delta (deletion, competitive growth assay) PMID:35820914
- ctp1: ctp1delta (deletion, competitive growth assay) PMID:35820914
- cuf2: cuf2delta (deletion, competitive growth assay) PMID:35820914
- cwf11: cwf11delta (deletion, cell growth assay) PMID:34250083
- cxr1: cxr1delta (deletion, cell growth assay) PMID:34250083
- cyc2 (cytochrome c-heme-linkage protein Cyc2): cyc2delta (deletion, cell growth assay) PMID:34250083
- cyk3: cyk3delta (deletion, cell growth assay) PMID:34250083
- cyp3: cyp3delta (deletion, cell growth assay) PMID:34250083
- cyp4: cyp4delta (deletion, cell growth assay) PMID:34250083; cyp4delta (deletion, competitive growth assay) PMID:35820914
- cys11 (cysteine synthase): cys11delta (deletion, competitive growth assay) PMID:35820914
- cys12: cys12delta (deletion, competitive growth assay) PMID:35820914
- cys2: cys2delta (deletion, competitive growth assay) PMID:35820914
- dak2: dak2delta (deletion, cell growth assay) PMID:34250083
- dap1: dap1delta (deletion, cell growth assay) PMID:34250083
- dbl1: dbl1delta (deletion, competitive growth assay) PMID:35820914
- dcw1: dcw1delta (deletion, cell growth assay) PMID:34250083
- dga1: dga1delta (deletion, cell growth assay) PMID:34250083; dga1delta (deletion, competitive growth assay) PMID:35820914
- dgc1: dgc1delta (deletion, competitive growth assay) PMID:35820914
- dhc1: dhc1delta (deletion, cell growth assay) PMID:34250083
- dip1: dip1delta (deletion, cell growth assay) PMID:34250083
- dis32: dis32delta (deletion, cell growth assay) PMID:34250083
- dld2: dld2delta (deletion, competitive growth assay) PMID:35820914
- dnm1 (dynamin-related GTPase Dnm1): dnm1delta (deletion, Other) PMID:35820914
- dop1: dop1delta (deletion, cell growth assay) PMID:34250083
- dph7 (WD repeat-containing protein): dph7delta (deletion, cell growth assay) PMID:34250083
- dri1: dri1delta (deletion, cell growth assay) PMID:34984977
- dsc3: dsc3delta (deletion, competitive growth assay) PMID:35820914
- duf89: duf89delta (deletion, cell growth assay) PMID:34984977
- dus1: dus1delta (deletion, cell growth assay) PMID:34250083
- dus3: dus3delta (deletion, competitive growth assay) PMID:35820914
- dus4: dus4delta (deletion, competitive growth assay) PMID:35820914
- eaf1: eaf1delta (deletion, cell growth assay) PMID:34250083
- eaf6: eaf6delta (deletion, competitive growth assay) PMID:35820914
- ecl1: ecl1+ (wild_type, Overexpression, cell growth assay) PMID:21072667; ecl1+ (wild_type, Overexpression, cell growth assay) PMID:22212525; ecl1+ (wild_type, Overexpression, cell growth assay) PMID:18422613; 1 more
- ecl2: ecl2+ (wild_type, Overexpression, cell growth assay) PMID:21072667; ecl2+ (wild_type, Overexpression, cell growth assay) PMID:19352039
- ecl3: ecl3+ (wild_type, Overexpression, cell growth assay) PMID:21072667; ecl3+ (wild_type, Overexpression, cell growth assay) PMID:19352039
- ecm29 (proteasome assembly chaperone Ecm29): ecm29delta (deletion, cell growth assay) PMID:34250083
- efc25: efc25delta (deletion, competitive growth assay) PMID:35820914
- efm3: efm3delta (deletion, competitive growth assay) PMID:35820914
- efm4: efm4delta (deletion, cell growth assay) PMID:34250083
- eif21: eif21delta (deletion, cell growth assay) PMID:34250083
- eki1: eki1delta (deletion, competitive growth assay) PMID:35820914
- elc1: elc1delta (deletion, competitive growth assay) PMID:35820914
- ell1: ell1delta (deletion, competitive growth assay) PMID:35820914
- emc10: emc10delta (deletion, cell growth assay) PMID:34250083
- emc3: emc3delta (deletion, competitive growth assay) PMID:35820914
- emp70: emp70delta (deletion, cell growth assay) PMID:34250083
- eos1: eos1delta (deletion, cell growth assay) PMID:34250083
- epe1: epe1delta (deletion, cell growth assay) PMID:40093821
- erg28: erg28delta (deletion, competitive growth assay) PMID:35820914; erg28+ (wild_type, Overexpression, cell growth assay) PMID:23640107
- erm2: erm2delta (deletion, cell growth assay) PMID:34250083
- erv2 (sulfhydryl oxidase): erv2delta (deletion, cell growth assay) PMID:34250083
- erv29: erv29delta (deletion, cell growth assay) PMID:34250083
- erv46: erv46delta (deletion, cell growth assay) PMID:34250083
- esc1: esc1delta (deletion, cell growth assay) PMID:34250083; esc1delta (deletion, competitive growth assay) PMID:35820914
- ess1: ess1delta (deletion, cell growth assay) PMID:34250083
- eti1: eti1delta (deletion, cell growth assay) PMID:34250083
- exg2: exg2delta (deletion, cell growth assay) PMID:34250083; exg2delta (deletion, competitive growth assay) PMID:35820914
- fft2: fft2delta (deletion, cell growth assay) PMID:34250083
- fic1: fic1delta (deletion, cell growth assay) PMID:34250083
- fis1: fis1delta (deletion, Other) PMID:35820914
- fma1: fma1delta (deletion, competitive growth assay) PMID:35820914
- fmt1: fmt1delta (deletion, competitive growth assay) PMID:35820914
- fnp1: fnp1delta (deletion, competitive growth assay) PMID:35820914
- fsf1 (sideroflexin Fsf1): fsf1delta (deletion, competitive growth assay) PMID:35820914
- ftp105 (Ubp5 interacting protein Ftp10): hid1delta (deletion, cell growth assay) PMID:34984977
- fyv7: fyv7delta (deletion, competitive growth assay) PMID:35820914
- fzr3: fzr3delta (deletion, competitive growth assay) PMID:35820914
- gal1: gal1delta (deletion, cell growth assay) PMID:34250083
- gal7: gal7delta (deletion, competitive growth assay) PMID:35820914
- gas1 (1,3-beta-glucanosyltransferase Gas1): gas1-287 (amino_acid_mutation, Knockdown, cell growth assay) PMID:31601154
- gcn20: gcn20delta (deletion, cell growth assay) PMID:34250083
- gcn3: gcn3delta (deletion, cell growth assay) PMID:34250083; gcn3delta (deletion, competitive growth assay) PMID:35820914
- gcn5: gcn5delta (deletion, competitive growth assay) PMID:35820914
- gcs2: gcs2delta (deletion, competitive growth assay) PMID:35820914
- gcv1: gcv1delta (deletion, competitive growth assay) PMID:35820914
- gda1: gda1delta (deletion, cell growth assay) PMID:34250083
- gdt1: gdt1delta (deletion, cell growth assay) PMID:34250083
- get1: get1delta (deletion, cell growth assay) PMID:34250083
- get4: get4delta (deletion, cell growth assay) PMID:34250083
- ggt2: ggt2delta (deletion, cell growth assay) PMID:34250083
- ght5: ght5delta (deletion, cell growth assay) PMID:35781263
- ght6 (plasma membrane glucose/fructose:proton symporter Ght6): ght6delta (deletion, cell growth assay) PMID:35781263
- ght7: ght7delta (deletion, cell growth assay) PMID:35781263
- gid10: gid10delta (deletion, cell growth assay) PMID:34250083; gid10delta (deletion, competitive growth assay) PMID:35820914
- gir2: gir2delta (deletion, cell growth assay) PMID:34250083; gir2delta (deletion, competitive growth assay) PMID:35820914
- git1: git1delta (deletion, competitive growth assay) PMID:35820914
- git11: git11delta (deletion, cell growth assay) PMID:34250083
- git3: git3delta (deletion, cell growth assay) PMID:34250083; git3delta (deletion, competitive growth assay) PMID:35820914; git3delta (deletion, cell growth assay) PMID:23521895
- git5: git5+ (wild_type, Overexpression, cell growth assay) PMID:33064911; git5delta (deletion, cell growth assay) PMID:34250083; git5delta (deletion, competitive growth assay) PMID:35820914; 1 more
- glm2: glm2delta (deletion, competitive growth assay) PMID:35820914
- glo1: glo1delta (deletion, competitive growth assay) PMID:35820914
- gls2 (glucan 1,3-alpha-glucosidase Gls2): gls2delta (deletion, competitive growth assay) PMID:35820914
- gma12: gma12delta (deletion, cell growth assay) PMID:34250083
- gmh2: gmh2delta (deletion, cell growth assay) PMID:34250083
- gmh3: gmh3delta (deletion, cell growth assay) PMID:34250083
- gms1: gms1delta (deletion, competitive growth assay) PMID:35820914
- gos1: gos1delta (deletion, competitive growth assay) PMID:35820914
- gpa2: gpa2delta (deletion, competitive growth assay) PMID:35820914
- gpc1: gpc1delta (deletion, cell growth assay) PMID:34250083
- gpd1: gpd1delta (deletion, competitive growth assay) PMID:35820914
- gpt1: gpt1delta (deletion, cell growth assay) PMID:34250083
- gpx1: gpx1+ (wild_type, Overexpression, cell growth assay) PMID:38499131
- grp2: grp2delta (deletion, cell growth assay) PMID:34250083
- grx4: grx4+ (wild_type, Overexpression, cell growth assay) PMID:33064911
- gst1 (glutathione S-transferase Gst1): gst1delta (deletion, cell growth assay) PMID:34250083; gst1delta (deletion, competitive growth assay) PMID:35820914
- gst3: gst3delta (deletion, cell growth assay) PMID:34250083
- gst4: gst4delta (deletion, competitive growth assay) PMID:35820914
- gtp1: gtp1delta (deletion, cell growth assay) PMID:34250083
- gud1: gud1delta (deletion, cell growth assay) PMID:34250083
- gyp51 (GTPase-activating protein Gyp51): gyp51delta (deletion, competitive growth assay) PMID:35820914
- hel2: rqt1delta (deletion, competitive growth assay) PMID:35820914
- hem12: hem12delta (deletion, cell growth assay) PMID:34250083
- hfl1: hfl1delta (deletion, cell growth assay) PMID:34250083
- hif2 (Set3 complex subunit Hif2): hif2delta (deletion, competitive growth assay) PMID:35820914
- hmt2: hmt2delta (deletion, competitive growth assay) PMID:35820914
- hos2: hos2delta (deletion, cell growth assay) PMID:34250083
- hrp3: hrp3delta (deletion, competitive growth assay) PMID:35820914
- hsf1: hsf1+ (wild_type, Overexpression, cell growth assay) PMID:21072667
- hsp104: hsp104delta (deletion, cell growth assay) PMID:24463365
- hsp16: hsp16delta (deletion, competitive growth assay) PMID:35820914
- hsp3102: hsp3102delta (deletion, competitive growth assay) PMID:35820914
- hsp3103: hsp3103delta (deletion, cell growth assay) PMID:34250083
- hsp9: hsp9+ (wild_type, Overexpression, cell growth assay) PMID:22212525
- hsr1: hsr1+ (wild_type, Overexpression, cell growth assay) PMID:22212525
- hta1: hta1delta (deletion, competitive growth assay) PMID:35820914
- htr12: htr12delta (deletion, cell growth assay) PMID:34250083
- hul5: hul5delta (deletion, cell growth assay) PMID:34250083
- hut1: hut1delta (deletion, cell growth assay) PMID:34250083
- hxk1: hxk1delta (deletion, cell growth assay) PMID:34250083
- ice2: ice2delta (deletion, cell growth assay) PMID:34250083; ice2delta (deletion, competitive growth assay) PMID:35820914
- idh2: idh2delta (deletion, competitive growth assay) PMID:35820914
- idp1: idp1delta (deletion, competitive growth assay) PMID:35820914
- ifa38: ifa38delta (deletion, competitive growth assay) PMID:35820914
- ifh1: crf1delta (deletion, cell growth assay) PMID:34250083
- ifs1: ifs1delta (deletion, competitive growth assay) PMID:35820914
- ilv1: ilv1delta (deletion, competitive growth assay) PMID:35820914
- int6: int6delta (deletion, cell growth assay) PMID:34984977
- inv2: inv2delta (deletion, competitive growth assay) PMID:35820914
- isn1: isn1delta (deletion, cell growth assay) PMID:34250083
- ist2 (transporter Ist2): ist2delta (deletion, cell growth assay) PMID:34250083
- jac1: jac1delta (deletion, cell growth assay) PMID:34250083
- ker1: ker1delta (deletion, competitive growth assay) PMID:35820914
- kex1: kex1delta (deletion, cell growth assay) PMID:34250083
- kgd1: kgd1delta (deletion, cell growth assay) PMID:24463365
- klf1: klf1delta (deletion, cell growth assay) PMID:34250083
- knd1 (cullin-associated NEDD8-dissociated protein 1): knd1delta (deletion, cell growth assay) PMID:34250083
- ksg1: ksg1-3 (partial_amino_acid_deletion, Not assayed or wild type, cell growth assay) PMID:34534388
- ksp1: ksp1delta (deletion, cell growth assay) PMID:24463365
- kti12 (elongator complex-associated protein Kti2): kti12delta (deletion, competitive growth assay) PMID:35820914
- lat1 (dihydrolipoamide S-acetyltransferase E2 Lat1): lat1delta (deletion, competitive growth assay) PMID:35820914
- lcf1: lcf1+ (wild_type, Overexpression, cell growth assay) PMID:12684881
- lcf2: lcf2delta (deletion, cell growth assay) PMID:18071249
- lkh1: lkh1delta (deletion, cell growth assay) PMID:34250083
- lsd90: lsd90+ (wild_type, Overexpression, cell growth assay) PMID:22212525
- ltc1: ltc1delta (deletion, competitive growth assay) PMID:35820914
- lvs1: lvs1delta (deletion, cell growth assay) PMID:34250083
- lys1: lys1delta (deletion, competitive growth assay) PMID:35820914
- lys7: lys7delta (deletion, cell growth assay) PMID:24463365
- lys9: lys9delta (deletion, competitive growth assay) PMID:35820914
- mad1: mad1delta (deletion, competitive growth assay) PMID:35820914
- maf1: maf1-3A (amino_acid_mutation, Not assayed or wild type, cell growth assay) PMID:31833215; maf1-4A (amino_acid_mutation, Not assayed or wild type, cell growth assay) PMID:31833215; maf1-S63A (amino_acid_mutation, Not assayed or wild type, cell growth assay) PMID:31833215; 1 more
- mag1: mag1delta (deletion, competitive growth assay) PMID:35820914
- mak3: mak3delta (deletion, cell growth assay) PMID:34250083; mak3delta (deletion, competitive growth assay) PMID:35820914
- mal1: mal1delta (deletion, competitive growth assay) PMID:35820914
- mam4: mam4delta (deletion, competitive growth assay) PMID:35820914
- mas5: mas5delta (deletion, competitive growth assay) PMID:35820914; mas5delta (deletion, cell growth assay) PMID:33225241
- mcp3: mcp3delta (deletion, cell growth assay) PMID:34250083
- med1: med1delta (deletion, cell growth assay) PMID:34250083
- med20: med20delta (deletion, competitive growth assay) PMID:35820914
- met1: met1delta (deletion, competitive growth assay) PMID:35820914
- met10: met10delta (deletion, competitive growth assay) PMID:35820914
- met17: met17delta (deletion, competitive growth assay) PMID:35820914
- met3: met3delta (deletion, competitive growth assay) PMID:35820914
- met8: met8delta (deletion, competitive growth assay) PMID:35820914
- meu10: meu10delta (deletion, cell growth assay) PMID:34250083
- meu27: meu27delta (deletion, cell growth assay) PMID:34250083
- mfm2: mfm2delta (deletion, competitive growth assay) PMID:35820914
- mfs2: mfs2delta (deletion, cell growth assay) PMID:34250083
- mfs3: mfs3delta (deletion, cell growth assay) PMID:34250083
- mgr3: mgr3delta (deletion, competitive growth assay) PMID:35820914; mgr3delta (deletion, Other) PMID:35820914
- mic19: mic19delta (deletion, competitive growth assay) PMID:35820914
- mic26: mic26delta (deletion, competitive growth assay) PMID:35820914
- mil1: mil1delta (deletion, cell growth assay) PMID:34250083
- mix23: mix23delta (deletion, cell growth assay) PMID:34984977
- mks1: mks1delta (deletion, cell growth assay) PMID:34250083
- mlg1: mlg1delta (deletion, cell growth assay) PMID:34250083
- mlh1: mlh1delta (deletion, cell growth assay) PMID:34250083
- mlo2: mlo2delta (deletion, cell growth assay) PMID:34250083
- mlo3: mlo3delta (deletion, competitive growth assay) PMID:35820914
- mmb1: mmb1delta (deletion, cell growth assay) PMID:34250083
- moc3: moc3delta (deletion, cell growth assay) PMID:24463365
- mod21: mod21delta (deletion, cell growth assay) PMID:34250083
- mok13: mok13delta (deletion, cell growth assay) PMID:34250083
- mpc1: mpc1delta (deletion, competitive growth assay) PMID:35820914
- mpc2: mpc2delta (deletion, competitive growth assay) PMID:35820914
- mpr1: mpr1delta (deletion, cell growth assay) PMID:34250083
- mrc1: mrc1delta (deletion, competitive growth assay) PMID:35820914
- mrx21: mrx21delta (deletion, cell growth assay) PMID:34250083
- mrz1: mrz1delta (deletion, competitive growth assay) PMID:35820914
- msa1: msa1delta (deletion, cell growth assay) PMID:34250083
- msc1: msc1delta (deletion, cell growth assay) PMID:34250083
- mti3: mti3delta (deletion, competitive growth assay) PMID:35820914
- mug111: mug111delta (deletion, competitive growth assay) PMID:35820914
- mug114: mug114delta (deletion, cell growth assay) PMID:34250083
- mug115: mug115delta (deletion, competitive growth assay) PMID:35820914
- mug121: mug121delta (deletion, cell growth assay) PMID:34250083
- mug125 (protein mug125): mug125delta (deletion, competitive growth assay) PMID:35820914
- mug153: mug153delta (deletion, competitive growth assay) PMID:35820914
- mug161: mug161delta (deletion, cell growth assay) PMID:34250083
- mug165: mug165delta (deletion, competitive growth assay) PMID:35820914
- mug168: mug168delta (deletion, cell growth assay) PMID:34250083
- mug176: mug176delta (deletion, competitive growth assay) PMID:35820914
- mug24: mug24delta (deletion, competitive growth assay) PMID:35820914
- mug27: mug27delta (deletion, cell growth assay) PMID:34250083
- mug30: mug30delta (deletion, cell growth assay) PMID:34250083
- mug37: mug37delta (deletion, cell growth assay) PMID:34250083
- myo1: myo1delta (deletion, cell growth assay) PMID:34250083
- naa30: naa30delta (deletion, cell growth assay) PMID:34250083
- naa35: naa35delta (deletion, cell growth assay) PMID:34250083
- naa38: naa38delta (deletion, cell growth assay) PMID:34250083
- nap1: nap1delta (deletion, cell growth assay) PMID:34250083; nap1delta (deletion, competitive growth assay) PMID:35820914
- nas2: nas2delta (deletion, cell growth assay) PMID:34250083
- nas6: nas6delta (deletion, cell growth assay) PMID:34250083
- nbr1: nbr1delta (deletion, cell growth assay) PMID:24463365
- ncRNA.1343: ncRNA-1343delta (deletion, cell growth assay) PMID:34984977
- ncs1 (calcium-binding protein): ncs1delta (deletion, competitive growth assay) PMID:35820914
- nde1: nde1delta (deletion, competitive growth assay) PMID:35820914
- ndk1: ndk1delta (deletion, cell growth assay) PMID:34250083; ndk1delta (deletion, cell growth assay) PMID:24463365; ndk1delta (deletion, competitive growth assay) PMID:35820914
- neo1: neo1delta (deletion, competitive growth assay) PMID:35820914
- ngg1: ngg1delta (deletion, competitive growth assay) PMID:35820914
- ngl1: ngl1delta (deletion, cell growth assay) PMID:34250083; ngl1delta (deletion, competitive growth assay) PMID:35820914
- nhp6 (High-mobility group non-histone chromatin protein): nhp6delta (deletion, cell growth assay) PMID:34250083
- nif1: nif1delta (deletion, cell growth assay) PMID:34250083
- nnk1: nnk1-35 (partial_amino_acid_deletion, Knockdown, cell growth assay) PMID:28108582
- nnr2: nnr2delta (deletion, cell growth assay) PMID:34250083
- nop14: nop14+ (wild_type, Overexpression, cell growth assay) PMID:33064911
- nop52: nop52delta (deletion, competitive growth assay) PMID:35820914
- not11: not11delta (deletion, cell growth assay) PMID:34250083
- nro1: nro1delta (deletion, cell growth assay) PMID:34250083
- nse6 (Smc5-6 complex non-SMC subunit Nse6): nse6delta (deletion, competitive growth assay) PMID:35820914
- nst1: nst1delta (deletion, cell growth assay) PMID:34250083
- nth1: nth1delta (deletion, cell growth assay) PMID:34250083
- nud3: nud3delta (deletion, competitive growth assay) PMID:35820914
- nup155: nup155delta (deletion, cell growth assay) PMID:34250083
- nxt1: nxt1delta (deletion, cell growth assay) PMID:34250083
- odr1: odr1delta (deletion, competitive growth assay) PMID:35820914
- oga1: oga1+ (wild_type, Overexpression, cell growth assay) PMID:23640107; oga1delta (deletion, cell growth assay) PMID:34984977; oga1delta (deletion, competitive growth assay) PMID:35820914
- omh1: omh1delta (deletion, competitive growth assay) PMID:35820914
- osh3: osh3delta (deletion, cell growth assay) PMID:34250083
- osh42: osh42delta (deletion, cell growth assay) PMID:34250083; osh42delta (deletion, competitive growth assay) PMID:35820914
- oss1: oss1delta (deletion, cell growth assay) PMID:34250083
- otg3: otg3delta (deletion, cell growth assay) PMID:34250083
- oxa101: oxa101delta (deletion, competitive growth assay) PMID:35820914
- pab1: pab1delta (deletion, competitive growth assay) PMID:35820914
- pac3: pac3delta (deletion, cell growth assay) PMID:34250083
- pac4: pac4delta (deletion, cell growth assay) PMID:34250083
- par1: par1delta (deletion, cell growth assay) PMID:24463365
- pas4: pas4delta (deletion, competitive growth assay) PMID:35820914
- pat10: pat10delta (deletion, cell growth assay) PMID:34250083
- pcs2: pcs2delta (deletion, cell growth assay) PMID:34250083
- pdb1: pdb1+ (wild_type, Overexpression, cell growth assay) PMID:23640107
- pdc1: pdc1delta (deletion, cell growth assay) PMID:34250083
- pdc201: pdc201+ (wild_type, Overexpression, cell growth assay) PMID:25102102
- pdc202 (pyruvate decarboxylase): pdc202+ (wild_type, Overexpression, cell growth assay) PMID:25102102
- pdh1: pdh1delta (deletion, competitive growth assay) PMID:35820914
- pef1: pef1delta (deletion, cell growth assay) PMID:23874875
- pek1: pek1delta (deletion, cell growth assay) PMID:34250083
- pet2 (triose phosphate transmembrane transporter): pet2delta (deletion, cell growth assay) PMID:34250083
- pet3: pet3delta (deletion, cell growth assay) PMID:34250083
- pex1: pex1delta (deletion, competitive growth assay) PMID:35820914
- pex32: pex32delta (deletion, cell growth assay) PMID:34250083
- pex8: pex8delta (deletion, cell growth assay) PMID:24463365
- pfd3: pfd3delta (deletion, cell growth assay) PMID:34250083
- pfd5: pfd5delta (deletion, competitive growth assay) PMID:35820914
- pfl3: pfl3delta (deletion, competitive growth assay) PMID:35820914
- pgc1: pgc1delta (deletion, cell growth assay) PMID:34250083
- pho8: pho8delta (deletion, competitive growth assay) PMID:35820914
- pho841: pho841delta (deletion, cell growth assay) PMID:34250083
- php2: php2delta (deletion, cell growth assay) PMID:34984977; php2delta (deletion, cell growth assay) PMID:23832353
- php3: php3delta (deletion, cell growth assay) PMID:23832353
- php5: php5delta (deletion, cell growth assay) PMID:23832353
- pht1 (histone H2A.Z-like protein Pht1): pht1delta (deletion, cell growth assay) PMID:34250083; pht1delta (deletion, cell growth assay) PMID:7808414
- phx1: phx1+ (wild_type, Overexpression, cell growth assay) PMID:22646093
- pka1: pka1delta (deletion, competitive growth assay) PMID:35820914; pka1delta (deletion, cell growth assay) PMID:34114004; pka1delta (deletion, cell growth assay) PMID:25102102; 4 more
- plb1: plb1-98 (amino_acid_mutation, Not assayed or wild type, cell growth assay) PMID:38424265; plb1delta (deletion, cell growth assay) PMID:38424265
- pls1: pls1delta (deletion, competitive growth assay) PMID:35820914
- pma1: pma1-L16 (amino_acid_mutation, Not assayed or wild type, cell growth assay) PMID:25379379; pma1-L18 (amino_acid_mutation, Not assayed or wild type, cell growth assay) PMID:20829365
- pmk1: pmk1delta (deletion, cell growth assay) PMID:31601154
- png1: png1delta (deletion, competitive growth assay) PMID:35820914
- pob3: pob3delta (deletion, competitive growth assay) PMID:35820914
- pom1: pom1delta (deletion, competitive growth assay) PMID:35820914
- pom2: pom2delta (deletion, cell growth assay) PMID:34250083
- pom34: pom34delta (deletion, competitive growth assay) PMID:35820914
- pos1: pos1delta (deletion, cell growth assay) PMID:34250083
- ppa1: ppa1delta (deletion, cell growth assay) PMID:34250083
- pph3: pph3delta (deletion, cell growth assay) PMID:31833215
- ppi1 (cyclophilin family peptidyl-prolyl cis-trans isomerase Cyp2): ppi1delta (deletion, cell growth assay) PMID:34250083; ppi1+ (wild_type, Overexpression, cell growth assay) PMID:23640107
- ppk11: ppk11delta (deletion, cell growth assay) PMID:34250083; ppk11delta (deletion, competitive growth assay) PMID:35820914
- ppk14: ppk14delta (deletion, competitive growth assay) PMID:35820914
- ppk15: ppk15delta (deletion, competitive growth assay) PMID:35820914
- ppk16: ppk16delta (deletion, cell growth assay) PMID:34984977
- ppk31: ppk31--579-T(5'-uORF) (nucleotide_insertion, Not assayed or wild type, cell growth assay) PMID:30072377
- ppk38: ppk38delta (deletion, cell growth assay) PMID:34250083
- ppx1: ppx1delta (deletion, competitive growth assay) PMID:35820914
- pro2: pro2delta (deletion, competitive growth assay) PMID:35820914
- prt2: prt2delta (deletion, cell growth assay) PMID:34250083
- ptc3 (protein phosphatase PP2C catalytic subunit Ptc3): ptc3delta (deletion, competitive growth assay) PMID:35820914

Phenotype: increased viability in stationary phase
A cell population phenotype in which a larger than normal proportion of cells in the population remains viable after entering stationary phase.
Identifier: FYPO:0001309
Synonyms: increased cell population viability in stationary phase; increased longevity
Parent terms: is a abnormal phenotype; is a cell population viability
Child terms with annotated genes: increased viabilitiy in stationary phase upon glucose starvation (2)
